microRNA set: negative regulation of protein targeting to membrane (GO:0090315)
Species: Rattus norvegicus
Database: miEAA, GO Annotations indirect mature

microRNAs (1):
- rno-miR-290
